# negative regulation of epithelium regeneration

Organism: Canis lupus familiaris
Source: Gene Ontology annotations
Aspect: biological process
Evidence codes: IEA electronic annotation

Any process that stops, prevents or reduces the frequency, rate or extent of epithelium regeneration.

Genes annotated directly (1):
- DUSP10 (dual specificity phosphatase 10): involved in, IEA

Identifier: GO:1905042
Synonyms: down regulation of epithelium regeneration; down regulation of regeneration of epithelium; down-regulation of epithelium regeneration; down-regulation of regeneration of epithelium; downregulation of epithelium regeneration; downregulation of regeneration of epithelium
Parent terms: is a negative regulation of developmental growth; is a regulation of epithelium regeneration
Regulates: negatively regulates epithelium regeneration
